# copper ion transmembrane transport

Organism: Bos taurus
Source: Gene Ontology annotations
Aspect: biological process
Evidence codes: IEA electronic annotation

The directed movement of copper cation across a membrane.

Genes annotated directly: involved in, IEA (5):
- SLC39A11 (solute carrier family 39 member 11)
- SLC31A1 (solute carrier family 31 member 1)
- SLC31A2 (solute carrier family 31 member 2)
- ATP7B (ATPase copper transporting beta)
- SLC46A3 (solute carrier family 46 member 3)

Further genes annotated to more specific terms (1):
ATP7A

Identifier: GO:0035434
Synonyms: copper cation transmembrane transport; copper ion membrane transport
Parent terms: is a copper ion transport; is a monoatomic cation transmembrane transport
Child terms with annotated genes: plasma membrane copper ion transport (1); copper ion export (1)
